# Hematopoietic stem cell, Pancreas, Pancreatic Ductal Adenocarcinoma

Organism: Homo sapiens
Source: CellMarker 2.0
Tissue: Pancreas
Condition: Pancreatic Ductal Adenocarcinoma

Marker genes (1):
- CD34 (CD34 molecule): experiment (PMID 33777046)

Cell Ontology: CL:0000037
Papers: Deciphering the Prognostic Implications of the Components and Signatures in the Immune Microenvironment of Pancreatic Ductal Adenocarcinoma. Frontiers in immunology 2021 (PMID 33777046)
